PMC6547541-13059 2019 1713 MOESM2 ESM.xlsx-Clo DN-Unnamed 24
Homo sapiens, Enrichr library Rummagene signatures

Study: PMC6547541
Set type: gene sets mined from supplementary tables of open-access papers
Resource: https://rummagene.com/

Labelled down (185):
FBP1, DDX43, TOMM40L, IRF7, PTK2B, MBD2, ORMDL3, OSBPL7, OTC, H2AC8, RANBP10, DAGLA, RNPEPL1, JAG2, SPSB3, USP42, H2AC4, TRIB2, RLIM, VARS2, U2AF2, HES6, ZNF326, HM13, ZFAND3,
ZNF710, ITPKA, TCFL5, MRTFA, MGLL, SLC4A2, RBPJ, SLC35D2, ZBTB7A, ZBTB16, NPAS2, PDSS2, PPRC1, PARP10, SYVN1, SULT1A4, GSTM4, FMO5, DDX49, SLC25A30, TRIM8, PDCD11, ITPRID2, SRRD, RABEP2,
SCYL1, CTSC, UBXN8, MBTD1, TOMM40, SLC25A19, ZFHX3, GGA3, TMEM201, TRIM62, TAF1D, POLD1, SNRPA, MTG1, MBD6, SEMA4G, PGPEP1, RPS2, VHL, SRCAP, SLC39A7, TBCD, RNF167, WIPI2, INPPL1,
MAPK7, GTF2H4, RAPGEF1, MCAT, KLHL18, TTLL12, HNRNPUL1, PRKDC, RPUSD1, GSTM5, PBX1, PLEC, IRAK1, MEN1, ENGASE, PORCN, MAP2K3, NADK, H1-2, FDXR, SULT1A2, STX5, MKNK2, STIM1, TBC1D13,
GSTM1, EIF2AK4, NOL6, KDM2A, MAD1L1, KHSRP, NIPAL2, MRI1, SP1, NUDT22, ZNF362, MTA2, DDX6, MCM7, SLC35E1, SLC25A16, DHX34, SPAG9, SHPK, NAA10, PRCC, NCAPD2, MPV17L, GATC, EEF2K,
SAMHD1, SLC2A8, SETMAR, BRD2, FZD2, PCSK7, SLC31A1, PMM2, SBF1, NUP85, TFE3, SCRIB, RB1CC1, MCU, SPRY1, FKBP15, PEX26, ERF, RPS6KA4, GAK, TXNRD2, SULT1A3, PTDSS2, RPL22L1, HCFC1,
NACC1, POLR2H, TICAM1, GFUS, SNRNP70, RNF144A, POLR2A, DENND2B, FAM168B, TLNRD1, SPRED2, NOM1, MAPKAPK3, NOC4L, SEMA4B, PIGO, SCAF1, PTPA, E2F1, SEC24B, MIDN, H1-0, SYMPK, ORC1, NCOA2,
LTBR, MLLT1, ZNF444, MED25, PGAP3, SULT1A1, FYRD1, TP53INP1, NET1, DELE1
